# increased left ventricle diastolic pressure

Organism: Mus musculus
Source: Mouse Genome Informatics, Mammalian Phenotype annotations of single-gene genotypes

increase in the pressure in the left ventricle between heart beats when the heart is relaxed

Genes whose perturbation gives this phenotype (14):
- Ace2 (angiotensin converting enzyme 2): Ace2<tm1Pngr>/Y PMID:17499227
- Atp2a2 (ATPase, Ca++ transporting, cardiac muscle, slow twitch 2): Atp2a2<tm1Ges>/Atp2a2<+> PMID:14630633
- Cryab (crystallin, alpha B): Cryab<em1Mtc>/Cryab<em1Mtc> PMID:37435054
- Des (desmin): Des<tm1Cba>/Des<tm1Cba> PMID:11827695
- Dnm1l (dynamin 1-like): Dnm1l<Py>/Dnm1l<+> PMID:20585624
- Hspb8 (heat shock protein family B (small) member 8): Hspb8<tm1.1Depr>/Hspb8<tm1.1Depr> PMID:21747053
- Itgb3 (integrin beta 3): Itgb3<tm1Hyn>/Itgb3<tm1Hyn> PMID:17184791
- Lepr (leptin receptor): Lepr<db>/Lepr<db> PMID:16443782
- Mus81 (MUS81 structure-specific endonuclease subunit): Mus81<tm1Esse>/Mus81<tm1Esse> PMID:17293478
- Ndufs6 (NADH:ubiquinone oxidoreductase core subunit S6): Ndufs6<Gt(AR0138)Wtsi>/Ndufs6<Gt(AR0138)Wtsi> PMID:22474353
- Slc8a1 (solute carrier family 8 (sodium/calcium exchanger), member 1): Slc8a1<tm1Yin>/Slc8a1<+> PMID:11874986
- Terc (telomerase RNA component): Terc<tm1Rdp>/Terc<tm1Rdp> PMID:12505991
- Timp1 (tissue inhibitor of metalloproteinase 1): Timp1<tm1Pds>/Timp1<tm1Pds> PMID:10652195; Timp1<tm1Pds>/Y PMID:10652195
- Ttn (titin): Ttn<tm1.1Isrd>/Ttn<tm1.1Isrd> PMID:20855473

Identifier: MP:0003819
Parent terms: is a abnormal heart left ventricle pressure
